# Chronic Relapsing Experimental Autoimmune Encephalomyelitis

Organism: Mus musculus
Source: Rat Genome Database disease ontology annotations
Evidence codes: IEP expression pattern; IMP mutant phenotype; ISO sequence orthology

A chronic relapsing-remitting version of EAE, an experimental animal model for central nervous system demyelinating disease in which demyelination is extensive.

Genes annotated directly (4):
- Ccl2 (C-C motif chemokine ligand 2): ISO PMID:12098510
- Nefh (neurofilament, heavy polypeptide): IEP PMID:12742652
- Plp1 (proteolipid protein (myelin) 1): ISO PMID:12811845
- Serpine1 (serine (or cysteine) peptidase inhibitor, clade E, member 1): IMP PMID:17983428

Identifier: DOID:9007752
Synonyms: chronic relapsing EAE; chronic relapsing experimental allergic encephalomyelitis; chronic relapsing-remitting EAE; CR-EAE; CREAE
Parent terms: is a Experimental Autoimmune Encephalomyelitis
